# follicle-stimulating hormone complex

Organism: Rattus norvegicus
Source: Gene Ontology annotations
Aspect: cellular component
Evidence codes: IBA biological aspect of ancestor; IEA electronic annotation; ISO sequence orthology; ISS sequence or structural similarity; TAS traceable author statement

A gonadotrophic glycoprotein hormone secreted, in mammals, by the anterior pituitary gland; consists of alpha and beta subunits, the latter of which confers hormonal specificity.

Genes annotated directly (2):
- Cga (glycoprotein hormones, alpha polypeptide): part of, ISS; IBA; ISO
- Fshb (follicle stimulating hormone subunit beta): part of, TAS PMID:2504572; ISS; IEA; ISO

Identifier: GO:0016914
Synonyms: follicle stimulating hormone complex; FSH complex
Parent terms: is a pituitary gonadotropin complex
